# CAF-1 complex

Organism: Saccharomyces cerevisiae S288C
Source: Gene Ontology annotations
Aspect: cellular component
Evidence codes: IBA biological aspect of ancestor; IDA direct assay; IPI physical interaction

A conserved heterotrimeric protein complex that promotes histone H3 and H4 deposition onto newly synthesized DNA during replication or DNA repair; specifically facilitates replication-dependent nucleosome assembly with the major histone H3 (H3.1). In many species the CAF-1 subunits are designated p150, p60, and p48.

Genes annotated directly (3):
- MSI1 (Msi1p): part of, IPI PMID:30239791; IDA PMID:9030687
- CAC2 (Cac2p): part of, IPI PMID:30239791; IDA PMID:9030687; IBA
- RLF2 (Rlf2p): part of, IPI PMID:30239791; IDA PMID:9030687; IBA

Identifier: GO:0033186
Synonyms: chromatin assembly factor 1 complex
Parent terms: is a protein-containing complex
